Organism: Rattus norvegicus
Source: MSigDB C2, Enrichment Map gene sets
Note: members projected from human orthologs

Genes (33):
- Crk (CRK proto-oncogene, adaptor protein)
- Dnm1 (dynamin 1)
- Efna5 (ephrin A5)
- Efnb1 (ephrin B1)
- Efnb2 (ephrin B2)
- Efnb3 (ephrin B3)
- Ephb1 (Eph receptor B1)
- Ephb2 (Eph receptor B2)
- Ephb3 (Eph receptor B3)
- Grb2 (growth factor receptor bound protein 2)
- Grb7 (growth factor receptor bound protein 7)
- Hras (HRas proto-oncogene, GTPase)
- Itsn1 (intersectin 1)
- Kalrn (kalirin, RhoGEF kinase)
- Kras (KRAS proto-oncogene, GTPase)
- Map2k1 (mitogen activated protein kinase kinase 1)
- Mapk1 (mitogen activated protein kinase 1)
- Mapk3 (mitogen activated protein kinase 3)
- Nck1 (NCK adaptor protein 1)
- Nras (NRAS proto-oncogene, GTPase)
- Pak1 (p21 (RAC1) activated kinase 1)
- Pik3r1 (phosphoinositide-3-kinase regulatory subunit 1)
- Ptk2 (protein tyrosine kinase 2)
- Pxn (paxillin)
- Rac1 (Rac family small GTPase 1)
- Rap1a (RAP1A, member of RAS oncogene family)
- Rap1b (RAP1B, member of RAS oncogene family)
- Rasa1 (RAS p21 protein activator 1)
- Rras (RAS related)
- Shc1 (SHC adaptor protein 1)
- Src (SRC proto-oncogene, non-receptor tyrosine kinase)
- Synj1 (synaptojanin 1)
- Tf (transferrin)

Pathway: PID_EPHB_FWD_PATHWAY
